autosomal dominant nocturnal frontal lobe epilepsy 4
Rattus norvegicus, Rat Genome Database disease ontology annotations

An autosomal dominant nocturnal frontal lobe epilepsy that has material basis in heterozygous mutation in the CHRNA2 gene on chromosome 8p21.

Identifier: DOID:0060685
Synonyms: autosomal dominant nocturnal frontal lobe epilepsy type 4; benign familial infantile convulsions 6; benign familial infantile seizures 6; BFIC6; BFIS6; CHRNA2-RELATED DISORDER
Parent terms: is a benign familial infantile epilepsy; is a autosomal dominant nocturnal frontal lobe epilepsy; is a Somnambulism
Evidence codes: ISO sequence orthology

Genes annotated directly (1):
- Chrna2 (cholinergic receptor nicotinic alpha 2 subunit): ISO from OMIM; ISO from ClinVar PMID:16222669; ISO from CTD PMID:19383498; 1 more
